Organism: Homo sapiens
Source: ChEA3 tissue library, heart
Content: genes co-expressed with the factor in samples of this tissue

Co-expressed genes (300):
ANKAR, ATAD2B, ZNF780A, ZNF426, ZNF250, ZNF407, RAPGEF6, MYO9A, TTC21B, ZFP14, ZNF234, ZNF562, ZNF510, CEP192, WDFY3, USP45, CEP350, RTTN, CNTRL, ZNF557, BIRC6, MCM9, UBR5, ZNF700, TUT4,
MAP3K4, PDS5B, SPEF2, CNTLN, UBR1, PUS10, DCLRE1C, ZNF451, ZNF568, LEMD3, MKLN1, TCEANC, SPICE1, CEP43, SCAF8, PLCB1, ERCC6L2, LATS1, SLC10A7, B3GALNT2, TDRD3, ZNF418, TRAPPC8, ANGEL2, UBR2,
BDP1, RUFY2, ZNF431, MBD5, BRAF, OXNAD1, ANKRD17, STAG1, MAP4K3, SETD2, HEATR5B, LTN1, DENND4C, TBC1D31, PCM1, BLTP1, CENPC, ZNF233, ZNF101, PLXNC1, PIK3C3, ZNF283, CTD-2192J16.17, INO80D, USP34,
ADGRB3, ZNF236, KLF12, HERC1, EMSY, SETX, VCPIP1, MRPL42, FRRS1, ZNF559, CHD6, ZNF254, RBM26, ZNF81, UTRN, RP11-176H8.1, MYCBP2, ZNF714, HACE1, ZFAND4, REV3L, ASH1L, MAGI3, ZNF141, MAP3K2,
KLRD1, NEMP2, HFM1, SCAF11, TAF2, ZNF644, SLC60A2, SOX5, NIPBL, ZNF726, ATRX, ARFGEF1, ATF7IP, CEP112, UBN2, PTBP2, HELB, JMJD1C, NAA16, ANKRD44, TRPM7, CDKAL1, ADGRL3, QSER1, ZFP82,
MLH3, RLF, FAM221A, TASOR, RANBP2, CCDC88A, ANKRD26, SLC12A2, INTS8, RBM41, CAMSAP2, MED23, ZNF268, RALGAPA1P1, KIN, PACRGL, ZBED6, TPP2, CYB5R5, CEP290, ZMYM4, U2SURP, MPHOSPH9, AL023806.1, CHM,
CDKL5, APC, ZFP1, EFHC1, CCDC150, GDAP2, DLG2, FAM135A, UTP20, ZNF460, SMAD2, GTPBP10, STRN3, RSBN1, EFCAB6, AGO3, ZNF235, ZNF805, ZFX, STK3, MACF1, HYKK, SPG11, SMG1P3, SPATA6L,
LRRTM2, RAPGEF2, FOXP2, FSD1L, CRYBG3, TBC1D32, ZNF26, SYNE2, IKZF2, CHD9, ZNF91, ARHGAP5, PAXIP1, COBLL1, ZNF45, DEPDC5, BLTP3B, ZNF483, PAN3, ZNF461, ZNF776, LNPEP, DDX6, DNAJC24, FNIP1,
KIAA0825, CADPS2, ATM, ICE2, SMC6, KMT2C, CEP44, FGD4, SOS1, ARID2, ZNF570, RFTN2, POU5F2, ARHGAP15, AC000367.1, ZNF708, VPS13B, STK33, BMPR2, ZNF654, MSH3, ZNF573, ALS2, ZNF445, KYNU,
PTPRG, EPPIN, ZFYVE26, GABPB1, ZNF354C, EPC1, CEP152, CCDC30, METTL25, NCBP1, ZRANB3, HECTD1, PARP11, NCOR1, NOL9, CSPP1, ATR, MED13, ZNF788P, HCFC2, CDC27, TENT2, KATNAL2, NF1, CENPI,
TNRC6B, GEMIN5, LPP, SENP7, DMTF1, USP25, XRCC2, TMEM212, ZNF621, DDX60L, COL19A1, PUS7L, PGBD2, GPR18, GON4L, LIFR, ANKRD36C, CCDC144BP, TRAPPC2, CCDC18, ZNF480, ZNF225, ZNF333, NPHP3, CCDC122,
LRP6, ZNF793, ZNF543, ZNF17, DOP1A, DYRK1A, ZNF518B, GTF3C3, ASB3, BRD10, FAT4, GNL3L, ZNF430, RELCH, ZNF221, PDE6A, COG2, USP8, ZNF678, RNGTT, SLC25A16, TAS2R30, ANKRD36, ZNF780B, ZBTB10

Transcription factor: ZNF782 (zinc finger protein 782)
